# cytosol

Organism: Homo sapiens
Source: Harmonizome dataset COMPARTMENTS Text-mining Protein Localization Evidence Scores
Set type: cellular component
Association: protein-cellular component associations from automated text-mining of biomedical literature
Measurement: association by text-mining

The part of the cytoplasm that does not contain organelles but which does contain other particulate matter, such as protein complexes. (Gene Ontology, GO_0005829)

Genes (2073):
DECR1, INS, ALB, TSC2, CASP3, GSTA1, BAX, ESR1, GSTA2, GSTA4, GSTA3, SOD2, GOT2, PGR, DNAH8, NR3C1, FTH1, HPGDS, FTL, CALM1, CALM3, CALM2, CASP9, GPX1, CAT,
GPX4, TF, GPX5, AKT1, GOT1, PLA2G1B, EPO, APAF1, HSPA4, HBA2, MTOR, G6PD, HBB, HBA1, AR, CASP8, SCN2A, KNG1, PLA2G4A, HSP90AA1, GSTM2, SULT1A1, HP, HBD, BCL2L1,
HPR, GSR, AOX1, KAT5, DIABLO, PARP1, MB, TSC1, NQO1, CA2, MGAM, CARD17P, CSN1S1, HLA-B, TXN, NFKBIA, ALPP, ALPG, ALPL, CRP, PKM, GCG, ANXA5, GAPDH, TNF,
PTH, SULT1A4, SRC, GUCY2C, RIGI, IDH2, TP53, NPR1, PKLR, MDH1, CTSD, CA3, ACO2, IL1B, HBG2, GSS, CA5A, PYGB, PYGL, TFRC, PYGM, CA6, HK1, NAT1, CA7,
IKBKB, CA14, PTGS2, AIFM1, PTGES, ADCY2, PCK2, MDH2, CA5B, GLUL, SULT1E1, JUN, CA12, PTGES3, PCK1, HBE1, CYP1A1, CYGB, CA13, RYR1, XIAP, CA8, PLA2G2A, LAP3, CD4,
HSPD1, EPHX1, SULT2A1, CYP2B6, STING1, CA4, NT5E, PTGES2, SLC8A1, SULT1A3, PC, RHEB, SERPINA6, HSD17B6, PRDX5, FKBP4, FBP1, AHR, INSR, ACO1, ACLY, HSPA8, PFKM, SNORA29, NOS3,
NOD2, RAC2, AKR1B1, CA1, ACE, CYP2E1, HRAS, UGT1A9, NOD1, UGT1A7, PTPN11, UGT1A4, AKR1A1, UGT1A5, CYBA, CA9, UGT1A8, CYB5A, UGT1A10, RAC1, SHBG, RAC3, DLL1, UGT1A1, PLEK,
PLA2G6, EPHX2, EGFR, TK1, CAST, TRH, BCL2, POMC, AIM2, CTSB, ALOX5, GGT1, KCNMA1, ALDH2, F2, EEF2, IGF1, EDN1, GSTP1, ARHGDIA, UGT1A3, ME1, ODC1, IRS1, GPI,
REN, NPPA, RGN, TXNRD1, HMGCR, PLA2G10, RBP1, KYAT1, TAT, IL2, IL6, CRYZ, RPS6KB1, CCK, PLCG1, PPIG, IRF3, ARF1, PAPSS1, AKR1C4, DNAJB1, DPP4, DCK, AKR1C1, PRL,
GRP, PTEN, FOS, NLRC4, PTPN12, MAPK8, RAB1B, IDH1, P2RY2, PREP, PTPA, STIM1, BECN1, RNH1, CFTR, NR3C2, POR, IDE, GSTM1, ARF3, SAR1A, MARCKS, RPS6, HTRA2, CBR1,
ITPR1, GNRH1, CYP1A2, PTPRD, ANXA1, TNFSF10, CS, TOMM20, GNA15, JAK2, SHMT1, NLRP3, GNA11, ITPR3, GCK, OGT, GRB2, CTSS, RYR2, CASD1, LIPE, CALR, AVP, CP, ORAI1,
RAP2B, RNASEH2A, DHFR, EPOR, F2R, SORD, BCL2L11, SULT1B1, GSTT1, DHRS9, FKBP1A, SELENOS, TSKU, CASP2, GSTT4, ME2, MYD88, FASLG, CHKA, PTPN3, IKBKG, SST, F3, TPMT, CANX,
CSF2, ALAD, CDSN, ADA, BCAT1, GLRX, SYK, COMT, SULT1A2, ACP3, ZHX2, PPARG, DNTT, CASP7, NSF, RNASE1, NGB, ALDH1A1, ME3, PLN, PNPLA2, PTGS1, CYP3A4, HSD17B1P1, CCND1,
PCLAF, TAC1, MAPK14, GUSB, ELANE, PDE4A, SERPINA4, NME2, BCAT2, PPIA, FADD, HAMP, B2M, CALB1, ERBB2, CDC42, HSP90B1, TPI1, NT5C2, CKM, SEC61A1, NFKBIB, RELA, TLR4, REL,
HMOX1, MAVS, ARRB1, G6PC1, MAPK3, TNFRSF1A, PLG, PRKN, NGF, SERPINB6, ALDH3A1, MGST1, SNHG12, EIF4EBP1, PRF1, NTS, GPT2, PTPN1, ATP2A2, PGF, LEP, FASN, DERL1, PTGDS, PCYT1B,
S100A8, BIRC5, CREB1, SYVN1, GLB1, ATP12A, ATP4A, TRPC1, TRAF6, CBR3, PEX14, SEPSECS, ALAS1, STAT3, GZMB, ATP2B2, KLK3, IL1A, RHO, ATP11A, VIP, MPO, SDF4, ADCYAP1, SCP2,
DPYD, ARRB2, MYLK, TKT, KEAP1, PIK3C3, PSMC6, SLC35A2, PIK3CA, CKMT1B, TTR, CAMK2G, HPGD, PLAU, AK1, GLS2, FOXM1, UROD, FPGS, S100A9, NQO2, PGD, LYZ, ICAM1, MAPT,
GAST, PRNP, SUCLG2, ALDH3A2, TPP2, CAPN2, VCP, XDH, C5AR1, NOS2, PEPD, MAP2, S100G, OTC, MBP, AKR1C3, ITGAM, NFAT5, LYN, ATP2A3, PIK3CB, HMGB1, CXCL8, MEFV, TYMS,
CSNK2B, NMT1, CDKN2A, APOB, ALDH1B1, FXN, BIRC2, GLS, COASY, SHMT2, NME4, ATG5, GPT, ALLC, IL3, KLHL27, CALCA, TLR3, GSK3B, MVK, CSN3, GLO1, P4HB, NME3, AACS,
PTS, ADK, SLC2A1, TLR2, CDH1, FGF2, TGFB1, TYR, OGDH, AKR1C2, TTPA, ATP7A, HAGH, FGF1, NEU2, CES1, PDC, GNMT, PRDX6, SRI, CORT, PCYT1A, BPGM, ANXA2, PTPN6,
LCK, GSTZ1, KCNJ11, GAPDHS, LDHA, CTSL, EDNRA, TRPC3, VWF, CCT4, PGK1, LTF, RAP1A, LOX, CYP2A6, CKMT2, DHRS4, ENDOG, CD79A, GDI2, PPA1, USH2A, SLC25A17, ZBP1, EIF4E,
FABP6, CCT5, ALAS2, ACP1, ABCC8, ALDH1L1, IFNA1, ADH5, DHDH, ACAT1, CAV1, TRPC6, BIRC3, SGK1, THOP1, TST, ANK1, ACSS2, CTRL, ATP2A1, TRAF3, RPTOR, GFER, P2RX7, EIF4G1,
GK, PTHLH, DGUOK, B3GAT2, LAMP1, NPEPPS, GSTM3, HTT, TOMM40, ANXA7, ACTG1, CASP6, ASS1, GET3, PIK3C2A, PVALB, GLRX2, ACAT2, DNM2, IGHV3-30, MMP9, SLC24A1, NAT2, TH, PLIN1,
CYLD, NOX1, FABP3, SQSTM1, AMFR, ANPEP, SLC4A1, HSP90AB1, CKMT1A, SEL1L, KRAS, AFP, CDKN1A, ATP2B1, CASQ2, PKD1, ANXA4, SERPINC1, RACK1, RHD, BLVRB, VEGFA, PIK3CD, NDUFAB1, TDO2,
HSD3B1, CYP20A1, GJA1, LTA4H, TXN2, VDR, PCTP, MBTPS1, LDHC, CASQ1, CDK1, PAOX, CCL2, ELAVL1, PLAT, PNP, TRPV1, FN1, CKB, CYP2D6, STK11, ANTXR1, ATP2C1, MSRA, PDE3A,
PSMA2, SLC18A2, CABIN1, TBK1, CAMK2B, ACTB, NOX4, AXIN1, CDK2, SLC6A7, MAP4, ERN1, TLR9, STMN1, ANXA6, HNF4A, NFE2L2, PDCL, ACHE, FURIN, NPLOC4, XPO1, FYN, RAB3A, FECH,
UGT1A6, STAT1, CD36, CYP2D7, CRYAB, VDAC1, FOXO1, DTYMK, ENO1, DBI, IRS2, DDIT3, GOT1L1, PLD2, GNAQ, HSD17B2, PLA2G2D, AKR1B10, EIF5, CYP2C9, HSF1, NT5C1A, RAB1A, MLYCD, CLNS1A,
IL2RA, ADRB2, ULK1, ATP7B, EIF2AK3, PI3, HMGCS1, ABCB1, RIPK2, EEF1A1, RHOB, GC, NPS, EIF5B, IFI16, AKR7A2, EEA1, TYMP, DIO1, TLR7, EZR, CCT6A, ARF6, BCHE, CCT7,
LDHB, RELB, PTGIR, RIPK1, NPY, GSN, TRPV4, ALOX12, PAH, NAIP, CDK4, ETNK1, PEX16, AGXT, MGP, HFE, PGPEP1, HMGCS2, PPP2CA, NOXO1, PRDX2, PGAM1, PDE5A, TSPO, MTR,
DUSP6, SLC2A2, F2RL1, BCL10, RBP2, CYP1B1, HIF1A, RNPEP, LGALS3, BAD, PIK3CG, HMBS, GSTT2B, GGT2P, PLA2G5, BAAT, DNPEP, FAAH, CD38, FKBP2, TGM1, IREB2, CBL, BTC, LDHAL6A,
BCR, AHCY, FABP4, PPARA, NME1-NME2, PRDX1, SCARB1, SLC11A2, ITGA2, MMP2, CIAPIN1, TRPC4, GLP1R, SERPINB8, PMP2, CASP4, MAP1LC3B, BAG1, HMGA1, PRKD1, PSEN1, MPL, CD40, CD34, ESD,
ESR2, NADK, PRKAR2B, CDKN1B, PGAM2, EDN3, TNS1, ESX1, HK2, FTMT, YME1L1, ATIC, GCLC, STAR, ARSH, DNAJA1, SERPINB1, BAG6, PANK1, CSNK2A1, YBX1, CSH1, PLIN2, CCNB1, TJP1,
NT5C, PPP1CA, CDIPT, RASA3, LRP6, PEX26, FH, XBP1, CD163, APBB1, CRABP2, EIF2S1, CALCOCO2, BBS1, ST8SIA2, STX1A, GHR, SNAP23, RPS6KA1, SERPINE1, NAPA, GIP, PPP1CC, MMD, VCAM1,
ITGA2B, UBE2H, ACOT7, ATG7, CSH2, WNT3A, PPBP, SULT1C3, GLRA2, SCARB2, CCT3, EIF4B, NDUFB11, MAPK1, LDLR, GSTT2, ACKR1, HLA-A, HBS1L, TGOLN2, THTPA, GPD2, VCL, CASR, SELP,
GHRH, TLR5, RAP1B, MALT1, PLD1, CRH, CRMP1, DNM1L, WNT1, UGDH, CEL, CSK, CHCHD4, STIM2, TALDO1, PXN, BLMH, ISCU, ACTA1, GHRL, RBSN, UGP2, NOXA1, IFIH1, IRF7,
TRADD, SAG, ADH1B, RPL13A, GDI1, SPHK1, FKBP5, PPP3CA, ASL, KLK4, SYN1, PPIF, ORAI3, PDE4D, PTPN13, ATP6V0A1, TAP1, ADCY10, EPS15, PIK3R2, PPP4C, ECE1, MVD, TAPBP, GOLPH3,
SYCN, RHCE, MSRB2, ABCB7, ACACB, APP, GRK2, DDX41, LMAN1, FLNA, UACA, CCT8, ACOT1, CTH, PABPC1, NCS1, HSPE1, PTPRR, IFNB1, APOE, SULT1C4, MMS19, CLPB, MTTP, PAM,
IMMT, IL10, PITPNA, MIF, SEC14L2, NF1, PEX6, APOA1, ATOX1, TARDBP, FABP5, GPD1, PKD1P6, GAD2, RALA, SREBF1, TRIM37, CYTH1, TRPM7, KCNA5, UCP2, NCF2, OXCT1, FTCD, SOD3,
TRPV6, EPB41, NRAS, PPP1CB, PPP3CB, GPX2, ARL6IP5, RIPK4, IL4, PLIN3, IGF1R, CYP2J2, CRAT, DMD, CIAO1, MLXIPL, ANTXR2, PDPK1, DUOX1, PRKG1, APEH, CHRNA4, ENGASE, SLC35A1, BHMT,
VAPA, PEX19, H6PD, LRPAP1, ATG12, HSPBP1, NME1, CYBB, SULT2B1, PLA2G4C, PYCR1, ATP2B4, PMVK, TREX1, SMPD2, LATS1, SIRT1, AGER, PPP2CB, BACE1, RGS7, NLE1, PLCB1, YWHAB, KRT84,
HPRT1, CTSC, FLT1, FDPS, NUCLEOLIN, CDC37, TIMM23, THPO, UBE2G2, GSTO1, PEX1, DHODH, MAP3K5, MOCS3, MSH6, KYNU, TACR1, LGALS4, LDHAL6B, CCS, AADAC, TNNT2, BTK, AK5, EPGN,
AP1M2, HSD11B1, ATN1, LGALS1, SMPD1, TBC1D7, KARS1, NGDN, RYR3, TGM2, DPP9, FN3K, ADCY6, PPP1R14A, PTK2B, SERPINA7, PPID, PRODH, PCMT1, TICAM2, ATF6, PPP5C, ADH4, NOX5, CFLAR,
PEX3, PRRC2A, PGM2, NPPC, SAT1, KCNN4, TREH, UBE2S, PLCG2, GAB2, CD86, PLA2G7, ADORA2A, DFFB, OAT, GBA1, NOS1, PCNA, ATP2B3, RABAC1, AS3MT, MSN, AKT2, IFNA2, HSPA9,
CHGA, F8, HDAC9, STMN2, FPR1, OS9, NLRC5, CCL3, TUBA1A, MET, ACACA, MICU1, TXNRD3, M6PR, RAN, GH1, KCNJ3, RBMS1, EIF3A, NFATC3, CERK, AK2, NNT, STXBP3, PPP6C,
CAPN10, GPX3, PPP3CC, CTNNB1, TMBIM6, OXTR, NHERF1, ADH1A, NOTCH1, CA11, MME, PLCD1, PROS1, MAPK9, NDST1, ICMT, HSD17B7, NFKBIE, RAP1GAP, PDE4B, CLCA2, IL18, FOLH1, NPM1, HDC,
ABO, GYPE, DDX19B, HSPA1A, TG, OCLN, AOC3, CPB1, ITPA, STX4, SELE, UROS, CD40LG, ENAM, SELENBP1, NPPB, SEC62, HRH1, PPP1R17, DPYSL3, TFEC, RB1, PRDX3, LAMP2, CSF1R,
HSPB2, SLC25A20, ADCY8, MCF2, FLCN, CRADD, CLCA4, STS, TRPM3, EDEM1, TRPC5, SLC8B1, EGR1, ADRA1B, ADRA1D, AGTR1, CRYM, CSN2, NUTF2, HDAC6, SULT4A1, AP2M1, LCP2, SQLE, CBS,
CBLIF, MVP, ALDOC, HAND2, TIRAP, RABEP1, VASP, HLA-C, ADRB1, CLCA1, RASA1, PPEF1, CST3, ADCY1, MAN2C1, LYPLA1, MDM2, XPNPEP1, SYP, PDSS1, NCF1C, UBE2G1, RARS1, TAS1R3, ITPR2,
TXNDC9, TNFRSF1B, NLRP6, RGS4, ARG1, TMEM38A, S100B, BDKRB2, ABHD14A, NFATC1, TBXA2R, PCYT2, HEBP1, ANKRD34B, TYRO3, NMB, DPP8, VAV1, PYCR3, ALDOB, PYCR2, NLN, CSF3, GPANK1, UBE2N,
GCKR, SCGB1A1, GABARAP, TM4SF5, NRDC, FCGR2A, RAB27A, PFN1, DUOX2, OGA, INSIG1, PER1, CD44, TRPC7, CXCL10, DGAT1, CIAO3, SOD1, SERPINB9, AQP2, OSBP, HSPA5, RAB3B, SUOX, P2RY6,
RHOD, SDS, CARD9, CNR1, ATF4, CALB2, BID, SLC4A4, DDIT4, ADCY3, RDX, MARK3, MOCS2, TRAF1, AKAP1, CD6, LDB3, CD19, MRC1, RICTOR, PIK3R4, MSRB3, ACAA1, POU2F3, INPP5A,
NCF1, SEC13, RPE65, PDYN, ASNS, OR10A4, PLCZ1, SLC16A3, NLRP1, GZMM, ADAP1, OPA1, PRKD3, UTS2, PTAFR, SPAG1, LTC4S, CTSG, HM13, SOS2, JAK1, MAT1A, CSTB, C1QBP, RAB5A,
GLUD1, UCK2, SLC16A4, SULT1C2, FOXO3, ANG, KRT83, STAT5B, PFKFB3, GSX1, BCAP31, F7, NEU3, TCN2, QDPR, TRPV5, SLC25A16, BDNF, SRGN, AOC2, CRK, ABL1, MYC, PEBP1, DNAJC10,
LEF1, LCT, FXYD1, TRIM25, LYPLA2, CYP7A1, KCNJ5, KCNJ2, CES2, PRLR, PEX5, STIP1, TYRL, APIP, IL1RN, TOP1, PANK2, FPR2, CHAT, SLC25A13, PDGFB, PITPNB, CHUK, MGLL, DDX21,
GPR162, FARSB, CCL5, TLR8, HPX, GFAP, ENO2, CPA6, CPOX, LBR, ATXN3, CNTN5, PDS5B, PRKCA, ATG14, VPS4A, GPX8, SLC8A2, CDA, HCK, LPL, NBR1, TPO, MAPKAPK2, STAT5A,
FGFR1, NAAA, RANBP1, GRM1, ADCY4, PKD2, PEX2, SLC25A12, CXCL12, RAB2A, GSTM4, MN1, HSD17B1, NDUFS4, NAMPT, HACD3, IGFBP1, IRAK1, RAB3D, FES, SREBF2, ERVW-1, ALPI, TNFRSF11A, MAN1B1,
LAD1, CNOT2, TNNI3, PPP1R15A, KLK13, NDUFB9, PPP1R12A, SRP54, ADCY7, S100A11, SART1, MT2A, PYCARD, NUMB, RSF1, PDP1, MKNK1, KSR1, PAPSS2, PTGIS, ARHGAP1, HBZ, CSF1, LPIN1, PFKP,
GALK2, MAOA, NMD3, PGM1, ASPA, USP5, AGT, GLTP, AXIN2, NDUFA5, UGT2B7, VDAC2, OPRM1, ARHGDIB, NPC1, SEC24B, FABP9, CA10, CCT6B, MPIG6B, CNGA2, SELL, CHM, SHB, PGLS,
JAK3, GRIN2B, GDA, UVRAG, RDH11, LTBR, CTNND1, FFAR1, LALBA, FDFT1, ADH7, IDO1, S100A10, MARVELD2, RAB40AL, CCR3, ALDOA, RPS7, YWHAE, GRIA1, CACNA1S, PFN2, HSD11B2, RPIA, GRAP2,
IGF2R, KAT2B, CRYGD, CXCR2, P4HTM, ENO3, EIF6, RPS5, ADORA1, RETN, ADCY5, CIB1, PTGR1, VDAC3, TARS1, BLVRA, FGD1, IFNL3, EPX, KLK11, TPT1, TMBIM4, UCKL1, GNPDA1, CTSH,
YKT6, PEX7, COG2, SKP1, BANF1, HLA-G, FDX1, CYP2A13, GAL, GCA, UCK1, NNMT, RPS2, CAV3, NLRX1, MNX1, MMUT, GLRXP3, GSTM5, SNCAIP, DGKD, SEC63, SLC25A3, CD5, SLC10A2,
CCKAR, SYT1, PTH1R, BOC, LPO, PGC, SOCS2, EVPL, PIK3R1, CERT1, HBG1, MYEF2, GYPA, CCR2, DGKA, ENPEP, SERPINB2, CD22, AHCYL2, CXCR1, NDOR1, COX4I1, IFI30, DCTN1, AHSG,
DPYSL2, GRIN2A, PKN1, TRIM21, CD33, CTPS2, PF4, UCP1, MLX, SLC5A7, ACYP2, SAMM50, IRF6, GLRX3, GATM, ACYP1, PHB1, DNAJC1, HGS, SLC1A2, CD3D, CALCR, ADCY9, CD80, CYP2C8,
GNE, SCD, UBR1, STC1, GSTA5, FARS2, CAMK1, TBCA, IL4I1, CMAHP, THBD, SLC40A1, HMGCLL1, PMM2, BNIP3, BDH1, AK3, MARCHF6, GLYCTK, LPA, CXCL1, SLC24A3, SLC27A1, OPTN, RBP5,
LNPEP, CIAO2A, GLA, UGT2B11, CD69, NISCH, ATF2, HLA-E, PPARD, DYRK1A, ACAA2, PFN4, ISCA1, MYLK3, MGST3, TRAF2, UBE2K, IGLV2-8, ARNT, MAOB, APC, CASP10, FCSK, CDK5, DGKI,
TGS1, DPYSL5, AVPR2, HAL, PDE1A, MSMB, CDH5, AMPH, SLC10A1, CHMP2A, CMPK1, DCD, ADRA1A, SARS1, F5, PTRH2, PGRMC1, IGKV1-17, TYK2, LRBA, SLK, PDCD5, FADS1, FOLR1, MTHFR,
SLN, TRAF5, STX5, KL, FCGR1A, FGR, PLA2G4B, ATM, METAP1, UGT2B10, MGAT5, SIAE, AMPD2, CTSA, ACSS3, EEF1A1P6, P2RY11, PPAN-P2RY11, DHX33, UGT2B15, SERPINA1, TIMM44, SELENOF, FKBP10, CDC25C,
TXNRD2, XRCC6, HPCA, VSNL1, CAMKK2, MAP2K1, MLN, GAP43, PPARGC1A, MPST, NEU4, AGTPBP1, INPP5B, NFE2, NAGK, SEMA3A, TPCN1, AGBL4, TXNIP, ALDH1L2, RAPGEF4, KLK15, PTPRN, PAK1, TRPA1,
DUSP7, GRM5, RNF31, SLC17A9, CACNA2D3, PPM1B, HNRNPD, THRSP, ADPRH, CAMP, MAP1LC3C, LIN7A, DVL1, RPL24, HLCS, MGAT4C, UGCG, PCBP1, FITM2, METAP2, NCR3, RPL7, A4GALT, PACS1, PPIB,
ARHGEF12, TSNAX, RPS14, RB1CC1, ACSS1, MAP2K3, SGTA, NR1H4, ERLEC1, PIN1, AHSP, GGPS1, RPL23, CPN1, PFDN2, CAMK2A, HNMT, NDUFS7, IDI1, GPC2, LGALS8, XPNPEP2, PSAT1, IRAK4, GNPAT,
FKBP9, PLBD2, ORAI2, PTGER4, GABARAPL2, ISCA2, PANK3, TIAM1, SLC30A1, GPR135, STX2, BGLAP, CUL3, CALHM1, LAS1L, DNAJB12, GRIP1, ARFRP1, DHPS, ANO6, SIRT2, TSG101, PASK, QARS, GLRX5,
ZNF185, ETF1, TOM1L1, ERAP1, RALGDS, TFF1, BDKRB1, HMGCL, PINK1, KDELR1, FMO3, PYY, WARS1, CCL13, DAO, KDR, IGFBP3, CACNA1B, FKBP6, GCLM, PLCB2, CHPF, FKBP7, NUDT2, KPNA2,
SH3BGRL3, FKBP3, MGRN1, AHSA1, GSX2, NARS1, ISG15, C3, MKKS, TRPV2, CYP2C19, RRAS, SCGN, RASD1, CYB5R3, KCNQ1, SPTB, HYOU1, FN3KRP, IFNAR2, TBXAS1, ABCA1, NDRG1, RGS10, SNX1,
LINS1, NEDD4L, RPH3A, SAMD4B, CXCR4, UBQLN1, PNN, PRDX4, NMU, SCNN1G, STK39, STOM, SMR3A, GP6, CMBL, PDIA3, YIPF1, SLC25A6, NHERF2, HSPA1B, VAMP2, AVPR1A, TRPM4, PDGFRB, ATG3,
RAB8A, OSTC, UBA1, NLRC3, MARK2, TNFRSF10B, MUC1, FMO1, MTX1, CXCL9, PANX1, S100A12, STARD4, PTCH1, OGG1, HEPH, RIOK2, PAEP, MCM8, MAP4K5, HINT1, H2AC20, SLC32A1, ESYT1, LETM1,
H2AC18, H2AC19, RPSA, KLRG1, SKAP2, TMEM11, HRH2, ACOT12, CTTN, KCNJ8, MAF, CDH2, LHCGR, CD2, CNNM1, CD209, AHRR, DNA2, CLEC2B, ARF5, HNF1A, SCX, YOD1, BCL11A, FBXO17,
IAPP, COPB2, IVL, STMN3, EDEM2, GRK1, SOS1, DHRS2, ALG13, MUC5B, HAO2, MINPP1, SERPINA5, DBH, STYK1, CLEC10A, MFF, FSHR, FOXG1, DICER1, CCKBR, IL2RG, KLF1, CAPN7, NUP214,
DCTPP1, CD7, JUP, EEF2K, NEDD4, AUP1, FGFR2, NR1I2, FBXO32, ZNF135, MAP3K7, ST13, DAP, GFUS, TRHDE, CLEC3A, PDE7A, SLC29A1, ERBB3, SRPRA, NEU1, SLC9A7, ITGAL, KYAT3, TOLLIP,
ATG13, WT1, ELP1, COQ9, SLC39A8, ENPP2, CNTF, UPP1, STX6, ADM, KLK6, HNRNPK, LPCAT2, SKP2, INPP5D, ADSL, ENOX2, FOXP2, CAV2, MITF, P2RX2, TRAC, H2BC26, CTNNBIP1, FCF1,
H2BC18, H2BC9, S1PR2, H2BC5, BIK, TIMM17A, MT1A, HPD, CPS1, WNT3, H2BC7, H2BC4, RPL10A, ASCC3, HBEGF, H2BC1, NFU1, ATG16L1, PPP1R3A, TMEM129, URM1, UBE2D2, LGTN, MLNR, BAK1,
CCND3, FMO5, ADGRL1, CDKN3, ACOX1, MRS2, ACSL1, FBXL20, SULT6B1, HSPG2, PGAM5, ITGB3, STK4, NOX3, ARAP2, PCBP2, SIGLEC14, LRP5, SCAF11, PLIN5, PRP4K, YIPF5, SCAP, FMO2, GALK1,
PDE3B, ASPN, CAPNS1, MRPL49, SLC9A1, PLCB4, TRAF7, UCP3, TKTL2, PACS2, RNF144B, RELN, MGST2, NLRP10, CRBN, DDC, WNT5A, PAFAH1B1, HAX1, BET1, SEBOX, MRPL13, ALG14, RTKN, CTSE,
MYCBP2, GCH1, ARFGEF1, ERBB4, MRPS7, HTR1A, TPM1, MON1A, SLC25A24, IDH3G, ATG4C, PPM1E, CRIP1, RHOQ, LHB, RCE1, HDAC4, CLDN1, EIF4G2, TLK1, CD63, FLAD1, PPFIBP2
